Organism: Homo sapiens
Source: Harmonizome dataset HPO Gene-Disease Associations
Set type: phenotype
Association: gene-phenotype associations by mapping disease genes to disease phenotypes
Measurement: association by data aggregation

Genes (24):
- KCNJ10 (potassium inwardly rectifying channel subfamily J member 10)
- CACNA1S (calcium voltage-gated channel subunit alpha1 S)
- CYP11B1 (cytochrome P450 family 11 subfamily B member 1)
- CTNS (cystinosin, lysosomal cystine transporter)
- HSD11B2 (hydroxysteroid 11-beta dehydrogenase 2)
- BMPR1A (bone morphogenetic protein receptor type 1A)
- SLC12A3 (solute carrier family 12 member 3)
- SLC12A1 (solute carrier family 12 member 1)
- COL3A1 (collagen type III alpha 1 chain)
- SLC26A3 (solute carrier family 26 member 3)
- CLCNKB (chloride voltage-gated channel Kb)
- KCNJ5 (potassium inwardly rectifying channel subfamily J member 5)
- SCNN1G (sodium channel epithelial 1 subunit gamma)
- SMAD4 (SMAD family member 4)
- CLCNKA (chloride voltage-gated channel Ka)
- SCN4A (sodium voltage-gated channel alpha subunit 4)
- SLC2A2 (solute carrier family 2 member 2)
- KCNJ1 (potassium inwardly rectifying channel subfamily J member 1)
- OCRL (OCRL inositol polyphosphate-5-phosphatase)
- BSND (barttin CLCNK type accessory subunit beta)
- SCNN1B (sodium channel epithelial 1 subunit beta)
- CACNA1D (calcium voltage-gated channel subunit alpha1 D)
- AIP (AHR interacting HSP90 co-chaperone)
- CASR (calcium sensing receptor)

Set: hypokalemia
Link: http://compbio.charite.de/hpoweb/showterm?id=HP:0002900
